JKAMP (Homo sapiens): relations recorded in curated interaction databases

JKAMP interacts with ADRB2 (BioGRID) [PMID 23798571]; AGTR1 (IntAct/BioGRID) [PMID 28298427]; CFTR (BioGRID) [PMID 19269966]; CRYAA (BioGRID) [PMID 24453475]; GPR37 (IntAct/BioGRID) [PMID 28298427]; HNF4A (BIND) [PMID 14988562]; MAPK8 (BioGRID/HPRD) [PMID 16166642]; MYH9 (IntAct/BioGRID) [PMID 30021884]; PSMC3 (BioGRID) [PMID 19269966, 23798571]; PSMC6 (BioGRID) [PMID 19269966]; PSMD2 (BioGRID) [PMID 19269966]; PTGDR2 (BioGRID) [PMID 23798571]; RNF5 (BioGRID) [PMID 19269966]; YIPF6 (IntAct/BioGRID) [PMID 32296183].